Gene set: Frontal lobe hypoplasia
Species: Homo sapiens
Database: Enrichr library DisGeNET
Set type: genes associated with a disease
Resource: https://www.disgenet.org

Genes (24):
- VAC14 (VAC14 component of PIKFYVE complex)
- KIF14 (kinesin family member 14)
- CEP152 (centrosomal protein 152)
- DHCR7 (7-dehydrocholesterol reductase)
- FIG4 (FIG4 phosphoinositide 5-phosphatase)
- ASPM (assembly factor for spindle microtubules)
- CEP135 (centrosomal protein 135)
- CPAP (centrosome assembly and centriole elongation protein)
- SASS6 (SAS-6 centriolar assembly protein)
- RNU4ATAC (RNA, U4atac small nuclear)
- TAF13 (TATA-box binding protein associated factor 13)
- KNL1 (kinetochore scaffold 1)
- CIT (citron rho-interacting serine/threonine kinase)
- STIL (STIL centriolar assembly protein)
- ANKLE2 (ankyrin repeat and LEM domain containing 2)
- CEP63 (centrosomal protein 63)
- MCPH1 (microcephalin 1)
- PYCR2 (pyrroline-5-carboxylate reductase 2)
- BRAF (B-Raf proto-oncogene, serine/threonine kinase)
- WDR62 (WD repeat domain 62)
- CDK6 (cyclin dependent kinase 6)
- CDK5RAP2 (CDK5 regulatory subunit associated protein 2)
- MFSD2A (MFSD2 lysolipid transporter A, lysophospholipid)
- PHC1 (polyhomeotic homolog 1)
